# RUSC2

Organism: Homo sapiens
Source: miEAA, NPInter mature

microRNAs (25):
hsa-miR-1182, hsa-miR-1184, hsa-miR-1202, hsa-miR-1204, hsa-miR-129-1-3p, hsa-miR-129-2-3p, hsa-miR-135a-5p, hsa-miR-135b-3p, hsa-miR-200b-3p, hsa-miR-200c-3p, hsa-miR-3143, hsa-miR-3202, hsa-miR-324-3p, hsa-miR-4264, hsa-miR-4267, hsa-miR-4270, hsa-miR-4283, hsa-miR-429, hsa-miR-4303, hsa-miR-449b-3p, hsa-miR-627-5p, hsa-miR-663b, hsa-miR-760, hsa-miR-764, hsa-miR-770-5p
